Gene set: epidermal growth factor receptor signaling pathway (GO:0007173)
Species: Caenorhabditis elegans
Database: WormEnrichr library GO Biological Process AutoRIF Predicted zscore
Set type: genes predicted for the term from their co-expression with genes already linked to it

Genes (200):
C05D9.7, syd-2, dsh-1, R04E5.8, F59C12.3, dlg-1, pbrm-1, hmr-1, F46H5.4, chd-3, C34F6.9, lin-66, set-16, Y64G10A.7, exc-4, grdn-1, lron-11, skr-21, F52G3.1, baz-2, lrk-1, ncam-1, ncx-3, Y67D8C.9, magu-2,
asd-2, M02E1.1, mec-8, F20C5.6, vav-1, let-607, madd-2, sox-2, lin-10, unc-84, eya-1, C52B9.8, atg-2, klp-20, irx-1, unc-44, cfz-2, miz-1, ain-2, F57G12.1, pkn-1, afd-1, F57A8.1, bet-2, hpk-1,
T28F4.1, apb-1, tol-1, syg-2, wdfy-3, F43G6.4, epg-7, ptp-3, fbxc-51, gldi-4, casc-3, somi-1, ebax-1, spat-3, nra-3, lrp-2, set-19, unc-70, Y49A10A.2, pptr-1, nsy-1, mtm-5, K09F5.6, plx-2, tlp-1,
F33E2.5, gei-4, sax-3, fln-2, lgl-1, ceh-6, vab-3, zag-1, obr-3, lrch-1, F13C5.2, M03D4.4, zfp-1, daf-1, T09B4.5, Y71A12B.18, let-418, mnp-1, myrf-2, dpy-22, W03G11.4, pac-1, cec-1, pop-1, ags-3,
gei-8, unc-5, pha-4, F09C8.2, toca-1, F26F12.3, hil-3, sma-9, lin-40, pat-9, dip-2, pqn-80, arrd-4, mig-38, jac-1, cdc-14, atf-6, hmp-1, cst-1, ddr-2, F53B3.5, din-1, chd-7, epc-1, W06H8.6,
C05A9.2, let-19, tcl-2, sto-1, egl-30, sor-1, bed-2, sdn-1, lsy-12, F39C12.1, cnt-2, ddr-1, ced-11, cwn-2, mig-15, grk-1, rig-1, unc-6, ldb-1, mab-20, daf-19, bet-1, crb-1, rpm-1, wnk-1,
tbx-2, C06B8.7, ceh-86, let-526, K10C3.4, ptrn-1, cbp-1, alg-1, mig-10, kal-1, lin-17, pqn-41, pqn-21, pxd-1, dpy-27, cls-3, lin-59, lit-1, C17H11.6, magi-1, rho-1, unc-73, ceh-20, jmjd-3.1, ceh-27,
F33G12.6, dpy-21, dys-1, flcn-1, dep-1, nhr-25, ten-1, nlr-1, nova-1, puf-9, egl-27, coh-1, sup-37, dgn-1, hmg-1.1, spc-1, scd-1, C16H3.3, ina-1, ksr-1, ham-2, goa-1, unc-62, igcm-3, T26C12.3
